Organism: Homo sapiens
Source: miEAA, HMDD precursor

microRNAs (1):
hsa-mir-155

microRNA set: Selective IgE Deficiency Disease
